GO term: DNA-templated transcription open complex formation
Species: Homo sapiens
Database: Gene Ontology annotations
Description: Any process involved in the melting of the DNA hybrid of the core promoter region within the transcriptional closed complex of an RNA polymerase preinitiation complex (PIC) to produce an open complex where the DNA duplex around the transcription initiation site is unwound to form the transcription bubble.
Identifier: GO:0001112
Synonyms: DNA-dependent transcriptional open complex formation; DNA-templated transcriptional open complex formation
Parent terms: is a protein-DNA complex remodeling; part of DNA-templated transcription initiation
Aspect: biological process
Evidence codes: IDA direct assay

Genes annotated directly (1):
- TAF8 (TATA-box binding protein associated factor 8): acts upstream of or within, IDA PMID:14580349
